# SKP2 (S-phase kinase associated protein 2)

Organism: Homo sapiens
Source: TFLink, small- and large-scale evidence

Targets (52):
- AHNAK (AHNAK nucleoprotein)
- ATXN2L (ataxin 2 like)
- B4GALNT3 (beta-1,4-N-acetyl-galactosaminyltransferase 3)
- BCL7C (BAF chromatin remodeling complex subunit BCL7C)
- BLM (BLM RecQ like helicase)
- C10orf90 (chromosome 10 open reading frame 90)
- C3orf70 (chromosome 3 open reading frame 70)
- CLK2 (CDC like kinase 2)
- COPS9 (COP9 signalosome subunit 9)
- CPLX1 (complexin 1)
- CRY1 (cryptochrome circadian regulator 1)
- CTF1 (cardiotrophin 1)
- DPF2 (double PHD fingers 2)
- ENPP6 (ectonucleotide pyrophosphatase/phosphodiesterase 6)
- FAM3D (FAM3 metabolism regulating signaling molecule D)
- GABBR1 (gamma-aminobutyric acid type B receptor subunit 1)
- GLRA1 (glycine receptor alpha 1)
- GPBAR1 (G protein-coupled bile acid receptor 1)
- ITIH1 (inter-alpha-trypsin inhibitor heavy chain 1)
- KASH5 (KASH domain containing 5)
- LTAP1 (lipid transport auxiliary protein 1)
- MKLN1 (muskelin 1)
- NUDT5 (nudix hydrolase 5)
- PALM3 (paralemmin 3)
- PHF19 (PHD finger protein 19)
- PIANP (PILR alpha associated neural protein)
- RNF222 (ring finger protein 222)
- RSPO4 (R-spondin 4)
- SCAP (SREBF chaperone)
- SCRT2 (scratch family transcriptional repressor 2)
- SLC14A1 (solute carrier family 14 member 1 (Kidd blood group))
- SLC26A6 (solute carrier family 26 member 6)
- SLC7A8 (solute carrier family 7 member 8)
- SPAG7 (sperm associated antigen 7)
- STXBP2 (syntaxin binding protein 2)
- TM4SF1 (transmembrane 4 L six family member 1)
- TMCO5A (transmembrane and coiled-coil domains 5A)
- TMEM108 (transmembrane protein 108)
- TMEM79 (transmembrane protein 79)
- TTLL8 (tubulin tyrosine ligase like 8)
- TTYH1 (tweety family member 1)
- UBAP2L (ubiquitin associated protein 2 like)
- UTP6 (UTP6 small subunit processome component)
- XG (Xg glycoprotein (Xg blood group))
- YIF1B (Yip1 interacting factor homolog B, membrane trafficking protein)
- ZNF146 (zinc finger protein 146)
- ZNF331 (zinc finger protein 331)
- ZNF446 (zinc finger protein 446)
- ZNF540 (zinc finger protein 540)
- ZNF565 (zinc finger protein 565)
- ZNF571 (zinc finger protein 571)
- ZNF655 (zinc finger protein 655)
